# autosomal recessive nonsyndromic deafness 120

Organism: Rattus norvegicus
Source: Rat Genome Database disease ontology annotations
Evidence codes: ISO sequence orthology

An autosomal recessive nonsyndromic deafness characterized by congenital or prelingual onset of severe to profound sensorineural hearing loss that has material basis in homozygous mutation in the MINAR2 gene on chromosome 5q23.

Genes annotated directly (1):
- Minar2 (membrane integral NOTCH2 associated receptor 2): ISO from ClinVar; ISO from OMIM

Identifier: DOID:0070674
Synonyms: autosomal recessive deafness 120; DFNB120; HEARING LOSS, AUTOSOMAL RECESSIVE 120
Parent terms: is a autosomal recessive nonsyndromic deafness
